Organism: Homo sapiens
Source: CellMarker 2.0
Tissue: Gastrointestinal tract
Condition: Gastric Adenocarcinoma

Marker genes (2):
- COL1A2 (collagen type I alpha 2 chain): experiment (PMID 32532891)
- ACTA2 (actin alpha 2, smooth muscle): experiment (PMID 32532891)

Cell type: Fibroblast, Gastrointestinal tract, Gastric Adenocarcinoma
Cell Ontology: CL:0000057
Papers: Dissecting transcriptional heterogeneity in primary gastric adenocarcinoma by single cell RNA sequencing. Gut 2020 (PMID 32532891)
